microRNA set: MIR940
Species: Homo sapiens
Database: miEAA, NPInter mature

microRNAs (10):
hsa-miR-155-3p, hsa-miR-874-3p, hsa-miR-328-3p, hsa-miR-744-3p, hsa-miR-296-3p, hsa-miR-365a-3p, hsa-miR-670-5p, hsa-miR-760, hsa-miR-136-3p, hsa-miR-365b-3p
